Organism: Homo sapiens
Source: Probes & Drugs

Targets (4):
- PDE4A (phosphodiesterase 4A): inhibitor; biochemical pActivity 8.01; cellular pActivity 8.38
- PDE4B (phosphodiesterase 4B): inhibitor; biochemical pActivity 8.07
- PDE4C (phosphodiesterase 4C): biochemical pActivity 7.7
- PDE4D (phosphodiesterase 4D): inhibitor; biochemical pActivity 8.15

Compound: CDP840
